Organism: Homo sapiens
Source: DisGeNET, all sources
Class: Neoplastic Process

Score below 0.1, mostly text-mined (6):
- AR (androgen receptor)
- HSD17B3 (hydroxysteroid 17-beta dehydrogenase 3)
- ATM (ATM serine/threonine kinase)
- ESR2 (estrogen receptor 2)
- HSD17B1 (hydroxysteroid 17-beta dehydrogenase 1)
- NR1I2 (nuclear receptor subfamily 1 group I member 2)

Disease: Hormone-dependent prostate cancer
UMLS: C3160891
